TMEM165 (Homo sapiens): relations recorded in MSigDB transcription factor motif sets

TMEM165 has its expression controlled by E4F1; MYOD1; PAX3; TCF3.